# aromatase activity (GO:0070330)

Organism: Mus musculus
Source: miEAA, GO Annotations indirect mature

microRNAs (2):
mmu-miR-503-5p, mmu-miR-664-3p
